Organism: Homo sapiens
Source: miEAA, GO Annotations indirect mature

microRNAs (737):
hsa-let-7a-2-3p, hsa-let-7a-5p, hsa-let-7b-5p, hsa-let-7c-5p, hsa-let-7d-5p, hsa-let-7e-5p, hsa-let-7f-2-3p, hsa-let-7f-5p, hsa-let-7g-3p, hsa-let-7g-5p, hsa-let-7i-5p, hsa-miR-1-3p, hsa-miR-100-5p, hsa-miR-101-3p, hsa-miR-101-5p, hsa-miR-106a-3p, hsa-miR-106a-5p, hsa-miR-106b-5p, hsa-miR-10a-5p, hsa-miR-10b-3p, hsa-miR-10b-5p, hsa-miR-1178-5p, hsa-miR-1179, hsa-miR-1182, hsa-miR-1183,
hsa-miR-1185-1-3p, hsa-miR-1185-2-3p, hsa-miR-1197, hsa-miR-1200, hsa-miR-1207-5p, hsa-miR-122-3p, hsa-miR-122-5p, hsa-miR-1224-5p, hsa-miR-1225-3p, hsa-miR-1226-3p, hsa-miR-1229-3p, hsa-miR-1233-3p, hsa-miR-1233-5p, hsa-miR-1236-3p, hsa-miR-1237-3p, hsa-miR-124-3p, hsa-miR-1244, hsa-miR-1245b-3p, hsa-miR-1247-3p, hsa-miR-1248, hsa-miR-1249-5p, hsa-miR-1251-3p, hsa-miR-1251-5p, hsa-miR-1252-3p, hsa-miR-125b-2-3p,
hsa-miR-125b-5p, hsa-miR-1264, hsa-miR-1270, hsa-miR-1273h-5p, hsa-miR-1277-3p, hsa-miR-1277-5p, hsa-miR-1278, hsa-miR-128-3p, hsa-miR-1281, hsa-miR-129-5p, hsa-miR-1296-5p, hsa-miR-1297, hsa-miR-1299, hsa-miR-1301-3p, hsa-miR-1303, hsa-miR-1304-3p, hsa-miR-1304-5p, hsa-miR-1305, hsa-miR-1307-3p, hsa-miR-130a-3p, hsa-miR-130b-3p, hsa-miR-1321, hsa-miR-1323, hsa-miR-1324, hsa-miR-1343-5p,
hsa-miR-136-5p, hsa-miR-139-5p, hsa-miR-141-3p, hsa-miR-141-5p, hsa-miR-142-3p, hsa-miR-142-5p, hsa-miR-143-5p, hsa-miR-1468-3p, hsa-miR-148a-3p, hsa-miR-148b-3p, hsa-miR-148b-5p, hsa-miR-149-3p, hsa-miR-149-5p, hsa-miR-150-5p, hsa-miR-152-3p, hsa-miR-153-3p, hsa-miR-155-5p, hsa-miR-15a-5p, hsa-miR-15b-5p, hsa-miR-16-1-3p, hsa-miR-16-5p, hsa-miR-17-3p, hsa-miR-17-5p, hsa-miR-181b-5p, hsa-miR-181d-3p,
hsa-miR-181d-5p, hsa-miR-1827, hsa-miR-183-5p, hsa-miR-185-5p, hsa-miR-186-3p, hsa-miR-186-5p, hsa-miR-18a-3p, hsa-miR-18a-5p, hsa-miR-1908-5p, hsa-miR-1909-3p, hsa-miR-190a-3p, hsa-miR-190a-5p, hsa-miR-190b-5p, hsa-miR-191-3p, hsa-miR-1910-3p, hsa-miR-1911-3p, hsa-miR-1913, hsa-miR-1915-3p, hsa-miR-193a-3p, hsa-miR-193a-5p, hsa-miR-193b-3p, hsa-miR-193b-5p, hsa-miR-195-5p, hsa-miR-196a-3p, hsa-miR-196a-5p,
hsa-miR-196b-5p, hsa-miR-197-3p, hsa-miR-197-5p, hsa-miR-1976, hsa-miR-198, hsa-miR-19a-3p, hsa-miR-19b-3p, hsa-miR-200a-3p, hsa-miR-200b-3p, hsa-miR-200c-3p, hsa-miR-200c-5p, hsa-miR-203a-3p, hsa-miR-204-5p, hsa-miR-205-3p, hsa-miR-205-5p, hsa-miR-206, hsa-miR-208a-5p, hsa-miR-208b-5p, hsa-miR-20a-5p, hsa-miR-20b-5p, hsa-miR-21-5p, hsa-miR-210-3p, hsa-miR-2113, hsa-miR-2115-3p, hsa-miR-212-5p,
hsa-miR-216a-3p, hsa-miR-218-2-3p, hsa-miR-218-5p, hsa-miR-219a-1-3p, hsa-miR-219a-2-3p, hsa-miR-219b-3p, hsa-miR-22-3p, hsa-miR-221-3p, hsa-miR-222-3p, hsa-miR-223-3p, hsa-miR-224-5p, hsa-miR-2276-3p, hsa-miR-2276-5p, hsa-miR-23a-3p, hsa-miR-23b-3p, hsa-miR-24-3p, hsa-miR-2467-5p, hsa-miR-25-3p, hsa-miR-2682-5p, hsa-miR-26a-5p, hsa-miR-26b-5p, hsa-miR-27a-3p, hsa-miR-27b-3p, hsa-miR-28-5p, hsa-miR-2909,
hsa-miR-296-3p, hsa-miR-296-5p, hsa-miR-299-5p, hsa-miR-29b-1-5p, hsa-miR-29b-2-5p, hsa-miR-29b-3p, hsa-miR-301a-3p, hsa-miR-301b-3p, hsa-miR-302a-3p, hsa-miR-302b-3p, hsa-miR-302b-5p, hsa-miR-302c-3p, hsa-miR-302c-5p, hsa-miR-302d-3p, hsa-miR-302d-5p, hsa-miR-302e, hsa-miR-3064-5p, hsa-miR-30b-3p, hsa-miR-30b-5p, hsa-miR-30c-2-3p, hsa-miR-30c-5p, hsa-miR-30e-5p, hsa-miR-31-5p, hsa-miR-3117-3p, hsa-miR-3120-3p,
hsa-miR-3125, hsa-miR-3126-5p, hsa-miR-3127-3p, hsa-miR-3132, hsa-miR-3133, hsa-miR-3135b, hsa-miR-3141, hsa-miR-3143, hsa-miR-3150a-3p, hsa-miR-3151-5p, hsa-miR-3152-3p, hsa-miR-3153, hsa-miR-3155a, hsa-miR-3155b, hsa-miR-3158-3p, hsa-miR-3161, hsa-miR-3173-3p, hsa-miR-3174, hsa-miR-3175, hsa-miR-3177-5p, hsa-miR-3179, hsa-miR-3180, hsa-miR-3180-3p, hsa-miR-3180-5p, hsa-miR-3184-3p,
hsa-miR-3187-3p, hsa-miR-3188, hsa-miR-3189-5p, hsa-miR-3196, hsa-miR-320a-3p, hsa-miR-324-3p, hsa-miR-326, hsa-miR-328-3p, hsa-miR-328-5p, hsa-miR-331-3p, hsa-miR-335-5p, hsa-miR-338-5p, hsa-miR-33a-3p, hsa-miR-342-3p, hsa-miR-34a-5p, hsa-miR-34b-5p, hsa-miR-34c-5p, hsa-miR-3609, hsa-miR-361-5p, hsa-miR-3611, hsa-miR-3612, hsa-miR-3613-3p, hsa-miR-3616-5p, hsa-miR-362-5p, hsa-miR-3620-3p,
hsa-miR-3646, hsa-miR-3652, hsa-miR-3663-3p, hsa-miR-3665, hsa-miR-3666, hsa-miR-3671, hsa-miR-3674, hsa-miR-3675-5p, hsa-miR-3677-5p, hsa-miR-3680-3p, hsa-miR-3681-3p, hsa-miR-3681-5p, hsa-miR-3684, hsa-miR-3688-3p, hsa-miR-3689a-3p, hsa-miR-3689a-5p, hsa-miR-3689b-3p, hsa-miR-3689b-5p, hsa-miR-3689c, hsa-miR-3689e, hsa-miR-3689f, hsa-miR-371a-5p, hsa-miR-372-3p, hsa-miR-373-3p, hsa-miR-374a-3p,
hsa-miR-374c-3p, hsa-miR-374c-5p, hsa-miR-375-3p, hsa-miR-376a-2-5p, hsa-miR-376c-3p, hsa-miR-378a-3p, hsa-miR-383-5p, hsa-miR-3915, hsa-miR-3916, hsa-miR-3919, hsa-miR-3922-5p, hsa-miR-3927-5p, hsa-miR-3928-3p, hsa-miR-3936, hsa-miR-3942-3p, hsa-miR-3943, hsa-miR-3975, hsa-miR-411-5p, hsa-miR-421, hsa-miR-423-3p, hsa-miR-424-5p, hsa-miR-425-5p, hsa-miR-4252, hsa-miR-4257, hsa-miR-4265,
hsa-miR-4267, hsa-miR-4269, hsa-miR-4271, hsa-miR-4275, hsa-miR-4277, hsa-miR-4284, hsa-miR-429, hsa-miR-4295, hsa-miR-4296, hsa-miR-431-5p, hsa-miR-4322, hsa-miR-4324, hsa-miR-433-3p, hsa-miR-4330, hsa-miR-4423-5p, hsa-miR-4424, hsa-miR-4428, hsa-miR-4430, hsa-miR-4433b-3p, hsa-miR-4435, hsa-miR-4436a, hsa-miR-4438, hsa-miR-4446-3p, hsa-miR-4447, hsa-miR-4457,
hsa-miR-4458, hsa-miR-4460, hsa-miR-4465, hsa-miR-4469, hsa-miR-4472, hsa-miR-4485-5p, hsa-miR-4496, hsa-miR-449c-5p, hsa-miR-4500, hsa-miR-4509, hsa-miR-450b-5p, hsa-miR-4510, hsa-miR-4512, hsa-miR-4514, hsa-miR-4519, hsa-miR-452-3p, hsa-miR-452-5p, hsa-miR-4528, hsa-miR-4534, hsa-miR-4537, hsa-miR-454-3p, hsa-miR-455-3p, hsa-miR-4638-5p, hsa-miR-4645-5p, hsa-miR-4650-3p,
hsa-miR-4653-3p, hsa-miR-4659a-3p, hsa-miR-4659b-3p, hsa-miR-4662a-5p, hsa-miR-4668-5p, hsa-miR-4673, hsa-miR-4676-5p, hsa-miR-4677-3p, hsa-miR-4679, hsa-miR-4680-3p, hsa-miR-4682, hsa-miR-4683, hsa-miR-4684-5p, hsa-miR-4685-5p, hsa-miR-4689, hsa-miR-4691-5p, hsa-miR-4692, hsa-miR-4695-5p, hsa-miR-4697-3p, hsa-miR-4699-3p, hsa-miR-4703-3p, hsa-miR-4706, hsa-miR-4707-3p, hsa-miR-4708-3p, hsa-miR-4709-5p,
hsa-miR-4712-3p, hsa-miR-4716-5p, hsa-miR-4721, hsa-miR-4722-3p, hsa-miR-4724-5p, hsa-miR-4725-3p, hsa-miR-4726-3p, hsa-miR-4727-3p, hsa-miR-4728-5p, hsa-miR-4731-5p, hsa-miR-4732-5p, hsa-miR-4733-3p, hsa-miR-4739, hsa-miR-4742-5p, hsa-miR-4744, hsa-miR-4749-5p, hsa-miR-4753-5p, hsa-miR-4755-3p, hsa-miR-4756-3p, hsa-miR-4756-5p, hsa-miR-4757-5p, hsa-miR-4758-3p, hsa-miR-4762-5p, hsa-miR-4763-3p, hsa-miR-4767,
hsa-miR-4772-3p, hsa-miR-4778-3p, hsa-miR-4781-3p, hsa-miR-4782-5p, hsa-miR-4786-5p, hsa-miR-4793-5p, hsa-miR-4794, hsa-miR-4795-5p, hsa-miR-4796-3p, hsa-miR-4798-5p, hsa-miR-4802-3p, hsa-miR-483-5p, hsa-miR-484, hsa-miR-485-5p, hsa-miR-491-5p, hsa-miR-495-3p, hsa-miR-497-3p, hsa-miR-497-5p, hsa-miR-498-5p, hsa-miR-499b-5p, hsa-miR-5000-3p, hsa-miR-5003-3p, hsa-miR-500b-5p, hsa-miR-501-5p, hsa-miR-5010-3p,
hsa-miR-5011-5p, hsa-miR-503-5p, hsa-miR-504-3p, hsa-miR-505-3p, hsa-miR-505-5p, hsa-miR-506-5p, hsa-miR-507, hsa-miR-5088-5p, hsa-miR-5089-5p, hsa-miR-5093, hsa-miR-5094, hsa-miR-5100, hsa-miR-512-3p, hsa-miR-513a-5p, hsa-miR-513b-5p, hsa-miR-516b-5p, hsa-miR-5186, hsa-miR-518a-5p, hsa-miR-5190, hsa-miR-5193, hsa-miR-5196-3p, hsa-miR-519a-3p, hsa-miR-519b-3p, hsa-miR-519c-3p, hsa-miR-519d-3p,
hsa-miR-520a-3p, hsa-miR-520b-3p, hsa-miR-520c-3p, hsa-miR-520d-3p, hsa-miR-520d-5p, hsa-miR-520e-3p, hsa-miR-520f-3p, hsa-miR-520g-3p, hsa-miR-520h, hsa-miR-524-5p, hsa-miR-526b-3p, hsa-miR-526b-5p, hsa-miR-527, hsa-miR-539-5p, hsa-miR-543, hsa-miR-544b, hsa-miR-545-3p, hsa-miR-545-5p, hsa-miR-548a-3p, hsa-miR-548a-5p, hsa-miR-548ab, hsa-miR-548ad-5p, hsa-miR-548ae-3p, hsa-miR-548ae-5p, hsa-miR-548ag,
hsa-miR-548ah-3p, hsa-miR-548ah-5p, hsa-miR-548ai, hsa-miR-548aj-3p, hsa-miR-548aj-5p, hsa-miR-548ak, hsa-miR-548am-3p, hsa-miR-548am-5p, hsa-miR-548ap-5p, hsa-miR-548aq-3p, hsa-miR-548aq-5p, hsa-miR-548ar-3p, hsa-miR-548ar-5p, hsa-miR-548as-5p, hsa-miR-548au-5p, hsa-miR-548av-3p, hsa-miR-548av-5p, hsa-miR-548aw, hsa-miR-548ay-5p, hsa-miR-548az-3p, hsa-miR-548b-5p, hsa-miR-548ba, hsa-miR-548bb-5p, hsa-miR-548c-3p, hsa-miR-548c-5p,
hsa-miR-548d-5p, hsa-miR-548e-3p, hsa-miR-548e-5p, hsa-miR-548f-3p, hsa-miR-548f-5p, hsa-miR-548g-5p, hsa-miR-548h-5p, hsa-miR-548i, hsa-miR-548j-3p, hsa-miR-548j-5p, hsa-miR-548k, hsa-miR-548l, hsa-miR-548n, hsa-miR-548o-5p, hsa-miR-548s, hsa-miR-548u, hsa-miR-548w, hsa-miR-548x-3p, hsa-miR-548x-5p, hsa-miR-548y, hsa-miR-550a-3p, hsa-miR-550b-3p, hsa-miR-554, hsa-miR-557, hsa-miR-5571-5p,
hsa-miR-558, hsa-miR-5582-3p, hsa-miR-5584-5p, hsa-miR-5586-5p, hsa-miR-5587-5p, hsa-miR-5589-5p, hsa-miR-559, hsa-miR-5590-3p, hsa-miR-5590-5p, hsa-miR-561-5p, hsa-miR-5684, hsa-miR-5688, hsa-miR-5689, hsa-miR-5693, hsa-miR-5694, hsa-miR-5697, hsa-miR-5698, hsa-miR-5699-5p, hsa-miR-570-5p, hsa-miR-5700, hsa-miR-5706, hsa-miR-571, hsa-miR-573, hsa-miR-575, hsa-miR-577,
hsa-miR-582-5p, hsa-miR-583, hsa-miR-584-3p, hsa-miR-584-5p, hsa-miR-588, hsa-miR-591, hsa-miR-595, hsa-miR-599, hsa-miR-600, hsa-miR-606, hsa-miR-6069, hsa-miR-6072, hsa-miR-6077, hsa-miR-6081, hsa-miR-6127, hsa-miR-6129, hsa-miR-613, hsa-miR-6130, hsa-miR-6133, hsa-miR-615-3p, hsa-miR-615-5p, hsa-miR-619-5p, hsa-miR-620, hsa-miR-623, hsa-miR-624-3p,
hsa-miR-642a-3p, hsa-miR-642a-5p, hsa-miR-642b-3p, hsa-miR-648, hsa-miR-6499-3p, hsa-miR-650, hsa-miR-6501-5p, hsa-miR-6502-3p, hsa-miR-6504-5p, hsa-miR-6505-5p, hsa-miR-6506-5p, hsa-miR-6508-3p, hsa-miR-6508-5p, hsa-miR-651-3p, hsa-miR-6511a-5p, hsa-miR-6513-3p, hsa-miR-6514-5p, hsa-miR-6515-3p, hsa-miR-6516-5p, hsa-miR-652-3p, hsa-miR-655-3p, hsa-miR-656-3p, hsa-miR-660-3p, hsa-miR-663a, hsa-miR-664a-5p,
hsa-miR-670-3p, hsa-miR-671-5p, hsa-miR-6715b-5p, hsa-miR-6722-3p, hsa-miR-6724-5p, hsa-miR-6727-3p, hsa-miR-6731-5p, hsa-miR-6733-5p, hsa-miR-6739-5p, hsa-miR-6741-3p, hsa-miR-6742-5p, hsa-miR-6744-3p, hsa-miR-6747-3p, hsa-miR-6749-3p, hsa-miR-6753-5p, hsa-miR-6755-3p, hsa-miR-6755-5p, hsa-miR-6756-3p, hsa-miR-6758-5p, hsa-miR-6759-5p, hsa-miR-676-5p, hsa-miR-6763-5p, hsa-miR-6764-5p, hsa-miR-6765-5p, hsa-miR-6773-5p,
hsa-miR-6777-5p, hsa-miR-6778-3p, hsa-miR-6778-5p, hsa-miR-6779-5p, hsa-miR-6780a-5p, hsa-miR-6780b-5p, hsa-miR-6783-5p, hsa-miR-6785-5p, hsa-miR-6787-5p, hsa-miR-6790-3p, hsa-miR-6791-3p, hsa-miR-6792-3p, hsa-miR-6792-5p, hsa-miR-6796-5p, hsa-miR-6797-5p, hsa-miR-6798-3p, hsa-miR-6798-5p, hsa-miR-6799-5p, hsa-miR-6801-5p, hsa-miR-6802-3p, hsa-miR-6806-5p, hsa-miR-6807-5p, hsa-miR-6808-5p, hsa-miR-6809-5p, hsa-miR-6816-5p,
hsa-miR-6821-3p, hsa-miR-6825-5p, hsa-miR-6826-3p, hsa-miR-6829-3p, hsa-miR-6832-5p, hsa-miR-6834-5p, hsa-miR-6837-5p, hsa-miR-6838-5p, hsa-miR-6840-3p, hsa-miR-6847-5p, hsa-miR-6849-5p, hsa-miR-6856-5p, hsa-miR-6858-3p, hsa-miR-6858-5p, hsa-miR-6859-5p, hsa-miR-6864-5p, hsa-miR-6865-3p, hsa-miR-6868-3p, hsa-miR-6870-3p, hsa-miR-6874-3p, hsa-miR-6875-3p, hsa-miR-6875-5p, hsa-miR-6878-3p, hsa-miR-6881-3p, hsa-miR-6881-5p,
hsa-miR-6883-5p, hsa-miR-6884-3p, hsa-miR-6884-5p, hsa-miR-6885-5p, hsa-miR-6888-5p, hsa-miR-6889-5p, hsa-miR-6890-3p, hsa-miR-6890-5p, hsa-miR-6891-3p, hsa-miR-6891-5p, hsa-miR-6892-3p, hsa-miR-6893-5p, hsa-miR-6894-5p, hsa-miR-6895-5p, hsa-miR-7-1-3p, hsa-miR-7-2-3p, hsa-miR-7-5p, hsa-miR-7106-5p, hsa-miR-7113-5p, hsa-miR-7151-3p, hsa-miR-7153-3p, hsa-miR-7154-3p, hsa-miR-7160-3p, hsa-miR-7161-3p, hsa-miR-7161-5p,
hsa-miR-744-3p, hsa-miR-744-5p, hsa-miR-7515, hsa-miR-758-5p, hsa-miR-760, hsa-miR-764, hsa-miR-765, hsa-miR-766-3p, hsa-miR-766-5p, hsa-miR-7704, hsa-miR-7856-5p, hsa-miR-7977, hsa-miR-8054, hsa-miR-8060, hsa-miR-8065, hsa-miR-8067, hsa-miR-8070, hsa-miR-8076, hsa-miR-8082, hsa-miR-8084, hsa-miR-8085, hsa-miR-8086, hsa-miR-8087, hsa-miR-877-3p, hsa-miR-889-3p,
hsa-miR-891a-3p, hsa-miR-891b, hsa-miR-892c-5p, hsa-miR-92a-2-5p, hsa-miR-92a-3p, hsa-miR-92b-3p, hsa-miR-93-3p, hsa-miR-93-5p, hsa-miR-939-5p, hsa-miR-940, hsa-miR-941, hsa-miR-98-5p

microRNA set: activation of innate immune response (GO:0002218)
